chemical compound accumulation: increased (dTTP)
Saccharomyces cerevisiae S288C, Saccharomyces Genome Database phenotype annotations

Parent terms: is a chemical compound accumulation: increased

Genes whose perturbation gives this phenotype (1):
- CDC48 (AAA family ATPase CDC48): conditional, classical genetics, 2.5-fold increase in dTTP relative to wt PMID:36761826
